Transcription factor: ZNF696 (zinc finger protein 696)
Species: Homo sapiens
Database: ChEA3 tissue library, osteoblast
Content: genes co-expressed with the factor in samples of this tissue

Co-expressed genes (300):
PPP6R2, LRRC14, ZNF764, CSNK1G2, NADK, TIGD5, MTA1, TRIM27, CACTIN, TTC36, TYK2, REXO1, LEMD2, ATXN7L3, TAOK2, CBARP, ZNF865, MEX3D, CTBP1, ANAPC2, ZNF598, ATP13A1, ZNF282, TRIM11, LZTS2,
SCARF2, ZNF837, RTL10, LRFN4, B3GALT6, ZCCHC3, SHC1, CASKIN2, MAU2, TECPR1, GPSM1, GAK, CAPN15, RHOT2, CYTH1, SIN3B, SYDE1, AGRN, PCNX3, FBXO31, ZNRF2P1, FJX1, EHMT1, INPPL1, DGKQ,
ZNF579, TMEM161A, TLE4, TECPR2, PLCG1, AHDC1, FBRSL1, TTYH3, MAP7D1, TLNRD1, TRIM65, SBF1, UFSP1, PNPLA6, AKAP17A, AGAP3, PGAP3, NCOR2, NAXD, PIK3R2, JUND, EVI5L, SLC75A1, MIGA2, ARHGEF18,
TEKTIP1, ARHGAP10, CBX4, TMEM259, SLC39A13, TRAPPC14, TUSC1, ZNF512B, ZNF775, MAP3K10, AMPD2, PIP5K1C, PTK7, PPP1R3F, STRN4, REPIN1, SBNO2, TSSK6, CSNK1E, SLC7A6OS, USP20, UPF1, SH3BP2, KLHL17, ALKBH4,
FOXO3B, NKX6-2, SLC4A2, ARHGEF1, NEURL4, RP11-578F21.10, RBM15B, PIAS4, WDR6, ALG12, INTS15, IER5, CAPN10, EDC4, LRCH4, POLRMT, KRABD3, ZBTB22, DGCR2, DNASE1L2, ZNF746, RP11-691N7.6, BRD1, PPP1R12C, NAPRT,
FBXO10, CEP170B, FAM53A, MRC2, MUM1, SCRIB, SLC12A9, CPSF1, RNASEK-C17orf49, SSBP4, MGRN1, ZDHHC8, MOGS, FRS3, CRAMP1, FHIP2B, FBXO46, NCKAP5L, PRR5, CUEDC1, BCAR1, ZC3H7B, DDX11L2, NR2F6, HOXC12,
MYPOP, CTTN, CTDP1, HDAC7, PLXNB2, FAAP100, DUS1L, SAP25, MBD1, STK40, ACTL10, LZTR1, LRRC47, AEBP1, CSNK1D, MAN2B1, POLG, MLXIP, WDR55, CTD-2086L14.1, AXIN1, SPPL2B, PMS2P7, SCAF1, TAF1C,
GMIP, RASGRF2, AP5B1, IMPDH1, DRD4, DUSP8P5, LENG9, RCC2, PPP1R9B, RNF123, TNPO2, DMWD, DBN1, RP11-329A14.1, GTF3C1, ABHD16B, DGAT1, GNA11, RAI1, DENND4B, CCDC71L, RUSF1, ARFGAP1, FBXL6, CDAN1,
MTOR, CABP7, CDC42EP5, KMT2B, TGFBR3L, RBCK1, ZSWIM4, CYFIP1, PARP4P2, COL18A1, CTB-50E14.5, TCF3, AC234582.1, SDF4, MUS81, PPAN-P2RY11, SGSM3, TM9SF1, DEF6, PLXNA1, MINK1, TMEM250, ATXN2L, ASB16, DVL1,
SLC25A22, PWWP2B, LOC440461, CICP3, MYH10, IGF2BP2, HPS6, C8orf58, DIDO1, EMILIN1, SLC5A2, ABCC10, WDR24, PRR22, RPL36A-HNRNPH2, ABHD16A, FASTK, TRAPPC12, TRIM8, STARD3, USP36, INTS1, RP4-725G10.3, LRRC4B, CACFD1,
ADAT3, MVB12B, DHX34, SART3, EML3, DTX2P1, ZFPM1, IRF2BP1, AC002985.3, NDOR1, FOXB2, AP2A1, TADA2B, SNRNP70, IER2, MKNK2, FBN2, NCK2, POTEE, GIGYF1, TMEM184B, ANKFY1, BRAT1, MFSD12, BRF1,
TFE3, DUSP7, AP3D1, ANKS1A, TFAP2A, PRICKLE3, TSPAN5, PRR12, GLT8D2, HIC1, CPLANE2, ZNF710, MARK2, PAX3, AC004951.5, PPIL2, LAMB1, RAB43, ZNF324B, CELSR3, INPP5E, ZNF618, CTD-3092A11.1, RCC1L, FAM53B
